Transcription factor: ATF7 (activating transcription factor 7) (part 2 of 4)
Species: Homo sapiens
Database: UniBind robust binding sites
Method: ChIP-seq peaks with a well-placed motif match, within 1000 bases of a transcription start site; from most of the collection's experiments

Genes with a site, most supported first, continued:
ENSG00000226804, TMEM53, ARMH1, RNU5D-1, KIF2C, LINC01144, TESK2, ENSG00000288208, MMACHC, CCDC163, AKR1A1, GPBP1L1, TMEM69, KLHL27, ENSG00000227857, RAD54L, STIL, CDKN2C, OSBPL9, NRDC, RNA5SP48, TXNDC12, BTF3L4, ORC1, PRPF38A,
EEF1GP7, ZYG11B, CPT2, MAGOH, YIPF1, FAM151A, TTC4, PARS2, ENSG00000260971, PLPP3, MYSM1, HOOK1, NFIA-AS2, TM2D1, ENSG00000286429, ITGB3BP, EFCAB7, PGM1, JAK1, DNAI4, MIER1, ENSG00000289394, SLC35D1, C1orf141, RNU6-387P,
SERBP1, GNG12-AS1, DEPDC1-AS1, LRRC40, SRSF11, LINC03102, CRYZ, TYW3, ENSG00000181227, PIGK, ENSG00000289212, RNA5SP20, USP33, FUBP1, DNAJB4, AC103591.3, AL353651.1, AL157944.1, LINC01361, CTBS, ENSG00000284882, C1orf52, GTF2B, GBP2, LOC105378842,
GBP5, LRRC8B, AL596214.1, AL161797.1, ENSG00000229201, ZNF644, AC104836.1, GFI1, ENSG00000223896, RPL5, ENSG00000229052, DIPK1A, TMED5, CCDC18, ENSG00000224093, BCAR3, MIR760, AL049796.1, GCLM, ALG14, RN7SKP270, DPYD, PLPPR4, SLC71A1, ENSG00000288826,
DBT, ENSG00000230287, S1PR1, ENSG00000225938, RNPC3, RNPC3-DT, NTNG1, ENSG00000289612, MIR7852, PRPF38B, ENSG00000290126, CLCC1, ENSG00000228054, SARS1, PSMA5, GNAI3, ENSG00000290117, AMPD2, GNAT2, GSTM4, AL450468.2, RBM15, RBM15-AS1, LAMTOR5, LAMTOR5-AS1,
CD53, CEPT1, DRAM2, CHI3L2, DENND2D, LOC101928718, WNT2B, ST7L, CAPZA1, RNU7-70P, PPM1J, ENSG00000261595, PTPN22, ENSG00000225650, SIKE1, ENSG00000233730, ENSG00000229101, ENSG00000214204, MAB21L3, LOC124904669, ATP1A1, MIR320B1, CD101, TRIM45, WDR3,
GDAP2, SEC22B, LOC124904631, NBPF8, RNVU1-4, AL592494.1, RNVU1-26, RNVU1-31, PDZK1, CD160, NUDT17, LIX1L-AS1, RBM8A, ENSG00000280778, ENSG00000289565, POLR3GL, ANKRD34A, NBPF12, RNVU1-8, PRKAB2, ENSG00000180867, AC242426.2, CHD1L, BCL9, RNVU1-7,
RNVU1-22, RNVU1-3, RNVU1-27, H2BC18, SV2A, SF3B4, OTUD7B, MRPS21, RPRD2, RN7SL473P, ENSG00000253047, CTSS, PRUNE1, MINDY1, GABPB2, CDC42SE1, TIPE2, TMOD4, VPS72, AL391069.1, PSMB4, POGZ, SNX27, AL391335.1, MRPL9,
OAZ3, LOC100131107, ENSG00000237008, S100A4, S100A2, ILF2, RAB13, ENSG00000285641, UBAP2L, LTAP1, HAX1, PMVK, AL451085.1, PBXIP1, SHC1, CKS1B, EFNA4, EFNA4-EFNA3, GBA1, SCAMP3, FDPS, DAP3, YY1AP1, LOC124904686, KHDC4,
ARHGEF2-AS2, ARHGEF2, ARHGEF2-AS1, SEMA4A, PMF1, PMF1-BGLAP, TSACC, CCT3, MEF2D, ENSG00000289593, GPATCH4, METTL25B, ISG20L2, PRCC, SH2D2A, LINC02772, CD1D, OR6K3, MNDA, AIM2, ENSG00000279430, TAGLN2, PIGM, PEA15, COPA,
NCSTN, AL121985.1, SLAMF7, LY9, USF1, ENSG00000289121, ARHGAP30, DEDD, UFC1, NDUFS2, MIR5187, NR1I3, MPZ, SDHC, AL592295.4, AL592295.5, OLFML2B, MIR556, LOC124904671, AL356441.1, MGST3, UCK2, POGK, TADA1, POU2F1,
ENSG00000272205, MPC2, DCAF6, ATP1B1, SLC19A2, Z99572.1, FIRRM, METTL18, ENSG00000288139, KIFAP3, NTMT2, PRRX1, AL021026.1, PRRC2C, METTL13, PIGC, SUCO, KLHL20, CACYBP, LOC105371622, MRPS14, ENSG00000236021, ENSG00000232750, ABL2, ENSG00000227141,
TOR1AIP1, AL353708.3, CEP350, AL353708.1, AL390718.1, XPR1, STX6, ZNF648, ENSG00000289573, TEDDM1, LINC00272, LAMC1, NCF2, RGL1, ARPC5, COLGALT2, TSEN15, ENSG00000290066, ENSG00000285847, ENSG00000286378, EDEM3, TPR, ODR4, LINC01036, LINC01680,
RGS1, RO60, UCHL5, CDC73, B3GALT2, ASPM, NEK7, PTPRC, AC105941.1, ENSG00000233827, LOC124900414, CAMSAP2, INAVA, CSRP1, CSRP1-AS1, ENSG00000223396, TIMM17A, ARL8A, PTPN7, UBE2T, PPP1R12B, BTG2, BTG2-DT, ZC3H11A, ZBED6,
SNRPE, PPP1R15B, ENSG00000288934, PIK3C2B, MDM4, RBBP5, ELK4, ENSG00000286619, RUMY1, SRGAP2, AC244034.2, PFKFB2, YOD1, CD55, ENSG00000203709, ENSG00000287046, AC092810.3, HSD11B1-AS1, UTP25, HHAT, AL034351.3, RCOR3, SNX25P1, LPGAT1, LPGAT1-AS1,
RPL21P28, RPS6KC1, RRP15, RAB3GAP2, AL513314.1, TP53BP2, ENSG00000288999, FBXO28, LOC101927143, ENSG00000221406, ENSG00000229400, ENSG00000286719, ENSG00000289962, ACBD3, ENSG00000275406, PARP1, ITPKB-IT1, LOC124904530, LINC01641, ENSG00000280157, AL136379.1, TRIM11, AL139288.1, H2AC25, H2BC26,
RNF187, ENSG00000279306, TAF5L, TTC13, ARV1, EGLN1, TSNAX, TSNAX-DT, TSNAX-DISC1, ENSG00000287856, RNU6-1211P, MAP3K21, ENSG00000236244, RPL9P10, AL160408.3, LINC02961, LNCATV, AL732292.2, TOMM20, RBM34, ENSG00000289114, ARID4B, GGPS1, TBCE, LOC124904559,
B3GALNT2, AL122018.2, LGALS8, LGALS8-AS1, MTR, GREM2, ENSG00000234872, RNU5F-8P, AL359764.3, WDR64, LINC01347, CEP170, MIR4677, COX20, BX323046.2, DRC8, ENSG00000272195, ZNF670-ZNF695, ZNF670, LINC02897, RNA5SP82, NLRP3, OR2W5, OR2L3, OR2T7,
ZNF672, GTPBP4, AL359878.1, ENSG00000231743, PFKP, ENSG00000278419, AL357833.1, ENSG00000229672, TASOR2, RPL32P23, PFKFB3, PFKFB3-AS1, LINC02649, LOC107984202, ENSG00000238266, SFMBT2, TAF3, ENSG00000236420, USP6NL-AS1, ENSG00000289920, UPF2, OPTN, CCDC3, ENSG00000289266, MINDY3,
RSU1, LOC105376435, VIM, CACNB2, NSUN6, ARL5B, AMD1P1, MIR1915, SKIDA1, DNAJC1, KIAA1217, ENSG00000277563, RN7SKP241, APBB1IP, ABI1, ACBD5, AL160291.1, LRRC37A6P, WAC, ENSG00000254635, ENSG00000232624, LOC105376478, ENSG00000289898, ENSG00000289412, ARHGAP12,
EPC1, ENSG00000233825, LINC00838, RNU6-193P, ENSG00000213724, ZNF33A, ENSG00000290535, SEPTIN7P9, ZNF37BP, ZNF33B, LOC105378268, HNRNPF, ENSG00000230555, CEP164P1, MARCHF8, ZFAND4, PARGP1, TIMM23, MSMB, ENSG00000289299, MAPK8, ARHGAP22, WDFY4, ERCC6, WASHC2A,
WASHC2EP, ENSG00000289270, CSTF2T, ARID5B, EGR2, JMJD1C, ENSG00000224412, AC022387.2, CTNNA3, AL133551.1, SIRT1, HNRNPH3, CCAR1, DDX50, KIFBP, SRGN, TACR2, TYSND1, SAR1A, SLC29A3, DDIT4, DDIT4-AS1, P4HA1, ECD, FAM149B1,
ANXA7, PPP3CB, PPP3CB-AS1, SYNPO2L, RNA5SP320, SEC24C, LOC124902453, CHCHD1, ENSG00000288823, ZSWIM8, PLAU, AP3M1, KAT6B, ENSG00000232437, ZNF503-AS1, AL589863.2, ENSG00000225652, ZCCHC24, ENSG00000259021, SFTPA2, RPL22P18, SH2D4B, CERNA2, ENSG00000223993, LOC101929662,
GRID1-AS1, ENSG00000278333, AL844892.2, WAPL, WAPL-DT, OPN4, ENSG00000289258, LDB3, RNU1-19P, SHLD2, NUTM2A-AS1, LINC00863, ATAD1, PTEN, ENSG00000289952, ANKRD22, IFIT2, IFIT3, IFIT1, PANK1, PANK1-AS1, KIF20B, AL157400.3, ENSG00000280560, ANKRD1,
LOC124902479, PCGF5, TNKS2, CPEB3, KIF11, ENSG00000236493, ENSG00000232805, MYOF, PLCE1, PDLIM1, ALDH18A1, TCTN3, CC2D2B, ENTPD1-AS1, RNU6-1274P, LCOR, ENSG00000237169, FRAT2, ENSG00000225850, RRP12, AL355490.2, MMS19, AVPI1, GOLGA7B, GOLGA7B-DT,
R3HCC1L, HPS1, HPS1-AS1, ENSG00000289758, SLC25A28, ENSG00000260475, ENTPD7, AL133353.1, COX15, CUTC, ENSG00000285932, AL138921.2, CWF19L1, BLOC1S2, SCD, ENSG00000231188, OLMALINC, ENSG00000289301, SLF2, AL138762.1, MRPL43, TWNK, SFXN3, PDZD7, KAZALD1,
KAZALD1-DT, FBXW4, NPM3, OGA, KCNIP2-AS1, ARMH3, LDB1, FBXL15, C10orf95-AS1, TRIM8, ENSG00000166272, RNU6-1231P, RPS15AP29, NT5C2, NEURL1-AS1, SH3PXD2A, SLK, ENSG00000289744, LOC102724351, GSTO2, MIR4482, RNU6-839P, SMNDC1, ENSG00000203497, SHOC2,
BBIP1, ACSL5, RNU6-1121P, PDZD8, SFXN4, TIAL1, MCMBP, SEC23IP, LINC02930, WDR11, WDR11-DT, ATE1, FAM24B, C10orf88B, IKZF5, ACADSB, ENSG00000270902, LINC02641, LHPP, EEF1AKMT2, ENSG00000258539, ABRAXAS2, BCCIP, UROS, RNA5SP328,
MKI67, C10orf143, ENSG00000289039, ENSG00000289633, MTG1, BET1L, RIC8A, IFITM1, PTDSS2, RNH1, AC137894.1, SLC25A22, PANO1, PNPLA2, CD151, AP006621.1, AP2A2, TNNI2, CD81, CD81-AS1, TSSC4, KCNQ1-AS1, SLC67A1, FAM86GP, AC127526.4,
RHOG, STIM1, STIM1-AS1, AC090587.2, ENSG00000224555, OR51P1P, OR51B3P, OR51J1, TRIM5, TRIM22, OR56A5, OR56A4, AC022762.2, C11orf42, CAVIN3, SMPD1, ARFIP2, TIMM10B, ENSG00000283977, LOC644169, TPP1, AC091564.6, MRPL17, OR2AG2, OR6A2,
AC107884.2, ENSG00000289714, COX6CP5, TMEM9B, ENSG00000254860, TMEM41B, WEE1, LOC124902827, LINC02709, AMPD3, LOC124902629, ENSG00000289919, RRAS2, COPB1, ENSG00000289116, MIR6073, SOX6, C11orf58, RPS13, PIK3C2A, NUCB2, SERGEF, AC090099.2, SAA4, LDHA,
TSG101, ENSG00000289499, SPTY2D1, ZDHHC13, PRMT3, FANCF, RNA5SP338, ANO3, MUC15, LIN7C, BDNF-AS, ARL14EP, ARL14EP-DT, ENSG00000242353, DNAJC24, ELP4, IMMP1L, TCP11L1, HIPK3, CAPRIN1, ENSG00000220204, ENSG00000255427, SLC1A2, COMMD9, HNRNPKP3,
AC068205.2, RPL34P22, ENSG00000254427, CRY2, PEX16, AC116021.1, ZNF408, ARHGAP1, ENSG00000243802, DDB2, MADD, SPI1, MIR4487, CELF1, KBTBD4, NDUFS3, MTCH2, NUP160, OR4C16, OR9M1P, OR5T3, OR8J1, CNOT12, AP000781.1, TIMM10,
YPEL4, CLP1, MED19, TMX2, TMX2-CTNND1, SELENOH, ENSG00000254732, AP003557.2, ENSG00000255299, OR5B21, LPXN, ENSG00000288788, DTX4, MPEG1, AP002358.1, OR4D9, LINC02739, ENSG00000255139, PATL1, TCN1, OOSP3, MS4A7, MS4A14, VPS37C, TKFC,
DDB1, TMEM138, CYB561A3, TMEM216, CPSF7, SDHAF2, ENSG00000256591, SYT7, FADS2, FADS1, MIR1908, FADS3, TUT1, ENSG00000255508, ZBTB3, TAF6L, AP001160.2, TMEM179B, AP001160.3, TMEM223, MIR6514, NXF1, ATL3, AP006333.1, FERMT3,
FKBP2, LOC114841035, PRDX5, LINC02724, RASGRP2, ARL2, ARL2-SNX15, MRPL49, FAU, SYVN1, SLC25A45, FAUP4, ZNRD2, ENSG00000260233, FAM89B, EHBP1L1, ENSG00000289339, ENSG00000290026, PCNX3, SIPA1, CFL1, MUS81, FIBP, FOSL1, SART1,
SF3B2, AP006287.2, AP001107.3, ENSG00000289560, RIN1, B4GAT1, B4GAT1-DT, RBM4, MIR3163, KDM2A, ANKRD13D, POLD4, AP003419.2, PPP1CA, PITPNM1, CDK2AP2, ENSG00000289343, CABP2, NDUFV1, NDUFV1-DT, CHKA, ENSG00000255236, PPP6R3, IGHMBP2, MRPL21,
MRGPRF, MRGPRF-AS1, SMIM38, ENSG00000255606, NADSYN1, ENSG00000290775, FAM86C1P, ENSG00000291186, ENSG00000214534, RNF121, XNDC1N, XNDC1N-ZNF705EP-ALG1L9P, NUMA1, LRRC51, LRTOMT, LAMTOR1, PDE2A, ARAP1, STARD10, ARHGEF17, RNF169, AP002815.1, UVRAG, ENSG00000255507, GVQW3,
EMSY, EMSY-DT, LINC02757, B3GNT6, MYO7A, USP35, KCTD21, GAB2, LINC02728, MIR4300, ANKRD42, ANKRD42-DT, DLG2, PICALM, ENSG00000254699, HIKESHI, TMEM135, RAB38, NOX4, CEP295, MED17, ENSG00000250519, MRE11, ANKRD49, ENSG00000280167,
CWC15, KDM4D, SRSF8, ENSG00000245552, SESN3, CCDC82, JRKL, ENSG00000270753, RPS6P17, BIRC3, CARD16, ENSG00000254433, ENSG00000287846, CWF19L2, RAB39A, ACAT1, ATM, POGLUT3, EXPH5, ENSG00000287245, ENSG00000270423, POU2AF1, LOC100132078, AP002008.1, ENSG00000254450,
ALG9, CFAP68, FDXACB1, ENSG00000258529, TIMM8B, SDHD, ENSG00000255292, PTS, ENSG00000212397, RNU7-187P, AP002840.2, ZW10, USP28, HTR3A, BUD13-DT, ZPR1, SIK3, AP000936.1, BACE1-AS, FXYD2, IL10RA, JAML, ATP5MG, AP001267.1, ENSG00000285827,
KMT2A, ARCN1, DDX6, AP004609.1, SLC37A4, HYOU1, VPS11, LOC124902769, HMBS, H2AX, DPAGT1, ENSG00000289124, C2CD2L, NLRX1, CBL, USP2, USP2-AS1, NECTIN1, ENSG00000254854, TLCD5, GRIK4, RPS4XP12, SORL1, SORL1-AS1, AP001977.1,
AP002762.2, HSPA8, AP000926.2, SCN3B, RNU1-21P, FYRD1, ESAM, ESAM-AS1, MSANTD2, MSANTD2-AS1, SLC37A2, TMEM218, ENSG00000289631, EI24, STT3A, ENSG00000149557, CHEK1, ENSG00000288907, RPUSD4, SIRAL1, RN7SKP279, ETS1, MIR6090, FLI1, PRDM10,
PRDM10-DT, AP002856.3, NTM-AS3, MIR4697, SLC6A12, CCDC77, NINJ2, NINJ2-AS1, WNK1, WNT5B, ENSG00000256837, AC005293.1, AC005841.1, FOXM1, RHNO1, PARP11, CCND2, ENSG00000285901, FERRY3, RAD51AP1, ENSG00000272921, AKAP3, NDUFA9, ENSG00000255639, LINC02443,
AC005840.2, TAPBPL, CD27-AS1, NCAPD2, MRPL51, CHD4, LPAR5, COPS7A, AC125494.3, ENSG00000288814, USP5, ATN1, PTPN6, PEX5, AC018653.1, RPS20P29, SLC2A3, RPS20P28, FAM90A1, ALG1L10P, FAM86FP, AC092745.5, ENSG00000256552, AICDA, PHC1,
SNORA75, LOC105369728, ENSG00000291107, CLEC2D, CLEC2B, KLRK1-AS1, KLRC2, TAS2R19, ENSG00000255790, RNU7-60P, BORCS5, LOH12CR2, ENSG00000290048, CREBL2, GPR19, DDX47, ENSG00000200475, ATF7IP, PTPRO, STRAP, EPS8, LMO3, AC007529.1, PLCZ1, CAPZA3,
AEBP2, PYROXD1, RECQL, GOLT1B, ENSG00000250166, C2CD5, ETNK1, ETNK1-DT, LINC02955, ENSG00000256353, LINC02909, IRAG2, BHLHE41, AC022509.3, SSPN-AS1, ITPR2, INTS13, FGFR1OP2, TM7SF3, ENSG00000271418, ENSG00000288971, PPFIBP1, ERGIC2, DDX11, DDX11-AS1,
ETFBKMT, ENSG00000276058, H3-5, RPLP2P4, BICD1, BICD1-AS1, AC048344.4, DNM1L, YARS2, AC087588.3, ASS1P14, ALG10, KIF21A, AC121334.3, LINC01779, YAF2, PPHLN1, ZCRB1, AC079684.1, TWF1, TMEM117, AC025253.2, AC009248.2, ENSG00000273015, SCAF11,
ENSG00000289046, SLC38A1, SLC38A2, SLC38A2-AS1, ENSG00000278896, PCED1B-AS1, RAPGEF3, ENSG00000258273, RND1, DRC2, RPL32P27, WNT1, DDN, PRKAG1, RHEBL1, LMBR1L, SPATS2, FAM186B, NCKAP5L, BCDIN3D-AS1, BCDIN3D, RACGAP1, COX14, AC074032.1, AC008147.1,
FAM186A, LARP4, SLC11A2, LETMD1, DAZAP2, BIN2, TAMALIN, NR4A1, ATG101, ENSG00000257989, EIF4B, SPRYD3, IGFBP6, SOAT2, EIF4A1P4, ENSG00000257808, ITGB7, PFDN5, ENSG00000288663, AAAS, MAP3K12, TARBP2, AC023509.3, CALCOCO1, CISTR,
CBX5, HNRNPA1, ENSG00000289154, NCKAP1L, TESPA1, OR6C70, BLOC1S1, ENSG00000258311, CD63, CD63-AS1, ENSG00000257390, AC025162.2, DGKA, RAB5B, ERBB3, ZC3H10, CS, ENSG00000257303, ENSG00000144785, CNPY2, STAT2, SPRYD4, RBMS2, BAZ2A, ATP5F1B,
NACA, NEMP1, R3HDM2, R3HDM2-DT, ARHGAP9, CDK4, MARCHF9, TSFM, PGBD3P1, MON2, RXYLT1, AC025262.4, LEMD3, LOC124902953, LINC02454, RNA5SP362, TMBIM4, ENSG00000228144, CAND1, IFNG, RAP1B, ENSG00000289173, SLC35E3, AC020656.1, YEATS4,
BEST3, RAB3IP, CNOT2, PRANCR, LGR5, RAB21, TBC1D15, CAPS2, GLIPR1, KRR1, NAP1L1, PPFIA2-AS2, TMTC3, CEP290, ENSG00000139323, POC1B-GALNT4, ATP2B1, ATP2B1-AS1, AC009522.1, LINC02392, LOC124903074, LINC02404, AC025164.2, LINC01619, LINC02391,
LOC105369908, AC138123.1, NUDT4, ENSG00000257252, SOCS2, SOCS2-AS1, CRADD, PLXNC1, AC073655.3, CEP83, CEP83-DT, NDUFA12, NR2C1, AMDHD1, CCDC38, RN7SL88P, ENSG00000275971, LINC02453, TMPO, TMPO-AS1, AC069437.1, BLTP3B, BLTP3B-DT, ACTR6, DRAM1,
RPL9P24, NUP37, PARPBP, PMCH, ENSG00000281344, ENSG00000257254, C12orf42, ENSG00000257994, NT5DC3, ENSG00000257327, UQCC6, TDG, ENSG00000288744, HCFC2, GLT8D2, TXNRD1, ENSG00000258111, ENSG00000279176, SLC41A2, C12orf75-AS1, PWP1, PRDM4-AS1, SELPLG, SSH1, DAO,
ENSG00000256262, ALKBH2, GIT2, IFT81, ANAPC7, VPS29, RAD9B, ENSG00000278993, PPTC7, BRAP, ACAD10, ENSG00000258373, RPL7AP60, OAS1, RASAL1, DDX54, RITA1, TPCN1, SLC8B1, PLBD2, AC026765.2, LINC00173, SPRING1, RNFT2, TESC,
ENSG00000258285, TAOK3, PRKAB1, PRKAB1-AS1, RPLP0, PXN-AS1, TRIAP1, GATC, DYNLL1, NRAV, RNF10, LOC128071547, CABP1, SPPL3, ENSG00000286493, OASL, OASL2P, AC069209.1, AC069209.2, P2RX4, CAMKK2, ORAI1, ENSG00000286586, RHOF, SETD1B,
LINC01089, HPD, PSMD9, ENSG00000256950, AC069503.4, CFAP251, DIABLO, VPS33A, ENSG00000256861, ENSG00000257097, HCAR3, OGFOD2, ABCB9, ENSG00000256028, MPHOSPH9, MTRFR, SBNO1, SBNO1-AS1, MIR8072, RILPL2, TMED2, ENSG00000247373, GTF2H3, EIF2B1, ENSG00000278861,
NCOR2, ENSG00000280097, RNU6-927P, RPL22P19, DHX37, TMEM132B, AC079949.3, LINC02411, ENSG00000288523, ENSG00000280051, RAN, ADGRD1, ENSG00000280002, SFSWAP, PUS1, ENSG00000255992, EP400P1, AC148476.1, ENSG00000280311, GOLGA3, CHFR, ENSG00000236617, ZNF140, MPHOSPH8, ENSG00000289235,
IFT88, LOC105370103, EEF1AKMT1, SAP18, LOC124900339, MIPEPP3, LOC101928764, LOC105370109, ENSG00000234685, ENSG00000262619, RPLP1P13, LINC00327, TNFRSF19, MIPEP, PCOTH, SPATA13, ENSG00000273167, CPAP, ENSG00000279695, LINC00463, LINC01053, MTMR6, NUP58, AL590787.1, RPS3AP44,
ENSG00000232162, RPL21, ENSG00000234772, ENSG00000275294, GTF3A, ENSG00000186184, KATNBL1P1, UBL3, KATNAL1, HMGB1, AL353648.1, USPL1, ALOX5AP, BRCA2, ZAR1L, N4BP2L1, N4BP2L2, SPART-AS1, SPART, ENSG00000215486, PROSER1, NHLRC3, SUGT1P3, ELF1, WBP4,
KBTBD6, KBTBD6-DT, MTRF1, KARS1P1, AKAP11, EPSTI1, DNAJC15, NRAD1, NUFIP1, GPALPP1, GTF2F2, TPT1, ENSG00000170919, RNA5SP27, CBY2, ENSG00000235366, RUBCNL, RNU2-6P, AL157369.1, SUCLA2, NUDT15, ITM2B, RB1, RB1-DT, RCBTB2,
AL157813.1, ENSG00000287599, ENSG00000289900, SETDB2, PHF11, ARL11, EBPL, MIR3613, ENSG00000176124, DLEU2, ENSG00000275559, ENSG00000276089, ENSG00000186047, RNASEH2B, ENSG00000233672, DHRS12, ENSG00000231856, UTP14C, NEK3, VPS36, CKAP2, CKAP2-DT, SUGT1, SUGT1-DT, MIR1297,
ENSG00000276208, TDRD3, ENSG00000270856, LOC105370232, LINC00376, LINC00355, ENSG00000234767, RPSAP53, RNY3P10, KLF12, ENSG00000289644, TBC1D4, MYCBP2-AS1, SLAIN1, MIR3665, RBM26, RBM26-AS1, NDFIP2, NDFIP2-AS1, LINC01038, AL158064.1, BRK1P2, ENSG00000289878, MBNL2, RAP2A,
AL442067.3, IPO5, GAPDHP22, GPR18, MIR623, TM9SF2, ENSG00000280734, ITGBL1, AL160153.1, TPP2, ERCC5, TNFSF13B, MYO16, MIR8073, RAB20, ING1, ENSG00000290808, ARHGEF7, AL353704.1, MCF2L, AL356740.3, PCID2, CUL4A, LAMP1, ADPRHL1,
LINC00454, C13orf46, ENSG00000229723, OSGEP, APEX1, PIP4P1, PNP, RNASE6, METTL17, RNASE7, RNASE8, NDRG2, ZNF219, RPGRIP1, SUPT16H, LOC107984643, CHD8, TOX4, RAB2B, SALL2, ENSG00000256385, TRAV31, TRAV40, TRDD3, TRAJ48,
TRAJ32, TRAJ31, TRAJ22, TRAJ20, TRAJ19, TRAJ8, TRAJ7, DAD1, LRP10, PRMT5, PRMT5-DT, ENSG00000258457, ENSG00000280129, C14orf93, PSMB5, ENSG00000270433, PABPN1, ENSG00000289973, DHRS4-AS1, NRL, AL136295.2, IRF9, TM9SF1, ENSG00000288820, MDP1,
ENSG00000260669, RABGGTA, AL096870.6, AL096870.8, DHRS1, NOP9, CIDEB, LTB4R2, ENSG00000258973, KHNYN, CBLN3, SDR39U1, ENSG00000258744, AL079343.1, LINC02293, LINC03199, HEATR5A, HEATR5A-DT, RNU6-8, AL161851.2, SNX6, CFL2, RPL12P6, SRP54, ENSG00000258704,
AL133163.3, BRMS1L, AL162311.3, FOXA1, TTC6, MIA2, MIA2-AS1, GLRX5P3, LOC105370460, LOC124900349, FSCB, LOC105370473, FKBP3, MIS18BP1, AL162632.3, LRR1, AL139099.1, KLHDC1, KLHDC2, ENSG00000214900, RN7SKP193, VCPKMT, DMAC2L, CDKL1, AL359397.1,
ENSG00000288855, FRMD6, ENSG00000258537, ENSG00000258535, OR7E106P, GNG2, ERO1A, PSMC6, FERMT2, DDHD1, DDHD1-DT, CNIH1, ENSG00000285774, DLGAP5, ATG14, ENSG00000271484, AP5M1, EXOC5, ACTR10, PSMA3, LINC00216, ARID4A, PSMA3-AS1, PCNX4, PCNX4-DT,
DHRS7, LOC101927702, SNAPC1, RHOJ, AL136038.2, WDR89, LOC105370532, HSPA2, HSPA2-AS1, MAX, FUT8, ENSG00000276116, TMEM229B, LOC100419668, ZFYVE26, ENSG00000258623, ENSG00000289626, ENSG00000270975, DCAF5, SLC39A9, ERH, SRSF5, COX16, ADAM21, SYNJ2BP,
SYNJ2BP-COX16, MED6, TTC9, TTC9-DT, ENSG00000259115, GTF3AP2, SNORD56B, RGS6, AC004828.1, DPF3, ZFYVE1, ENSG00000133961, ACOT2, AC005225.2, MIDEAS, MIDEAS-AS1, LINC02274, PTGR2, ENSG00000258653, ALDH6A1, LIN52, ABCD4, FCF1, AREL1, YLPM1,
RPS6KL1, EIF2B2, NEK9, AL049780.2, AF111167.1, ENSG00000289340, FOS, JDP2, ENSG00000259319, ENSG00000289918, TTLL5, ERG28, TGFB3, IFT43, GPATCH2L, AC016526.4, AC007686.4, LINC02288, TMED8, SAMD15, AHSA1, VIPAS39, SNW1, SLIRP-OT1, ADCK1,
DIO2, DIO2-AS1, ENSG00000258675, LINC02328, ENSG00000258752, CALM1, RPS6KA5, AL135818.1, GPR68, ATXN3, LGMN, GOLGA5, LYSET, MOAP1, ENSG00000259066, UBR7, BTBD7, UNC79, ASB2, OTUB2, DDX24, IFI27L1, ENSG00000240914, DICER1, DICER1-AS1,
CLMN, LINC02292, SYNE3, SYNE3-AS1, GLRX5, SNHG10, AL133467.2, LOC124903372, ENSG00000259084, ENSG00000275033, CCNK, SETD3, EVL, WARS1, WDR25, ENSG00000258404, LINC00239, PPP2R5C, ENSG00000259088, AL137779.1, AL118558.3, ENSG00000289482, CINP, TECPR2, ENSG00000259775,
EIF5, ENSG00000291313, ENSG00000270591, AL512357.1, ZBTB42, ENSG00000279140, CDCA4, GPR132, PACS2, BRF1, CRIP1, ENSG00000257341, TEDC1, IGHM, IGHD2-15, IGHVIII-26-1, IGHV4-34, IGHV1-46, IGHV3-63, IGHV5-78, MIR5195, IGHV4-80, ENSG00000290399, LOC283683, ENSG00000277755,
NIPA2, GOLGA6L2, LOC124903592, ENSG00000258624, TJP1, AC022613.2, RNU6-466P, MTMR10, LINC02352, KLF13, FMN1, EMC7, PGBD4, EMC4, NOP10, NUTM1, LOC105370764, ANP32AP1, CDIN1, TPST2P1, ENSG00000259280, LINC01852, RASGRP1, ENSG00000175779, SRP14,
SRP14-DT, BMF, ENSG00000137843, RPL9P27, RMDN3, DNAJC17, ZFYVE19, VPS18, CHAC1, INO80, ENSG00000283133, EXD1, CHP1, OIP5-AS1, NDUFAF1, RPAP1, AC039056.1, UBR1, TMEM62, CCNDBP1, LOC124903478, RN7SL487P, TP53BP1, RNU6-610P, RNU6-354P,
PDIA3, CATSPER2P1, ELL3, SERF2, WDR76, SPG11, TRIM69, RNU1-78P, AC051619.7, SLC28A2-AS1, AC051619.11, GATM, AC025580.3, AFG2B, ENSG00000179362, BLOC1S6, ENSG00000260170, DUT, DUT-AS1, SHC4, EID1, SECISBP2L, GALK2, COPS2, ENSG00000259467,
DTWD1, FAM227B, AC073964.1, DMXL2, ENSG00000259241, MAPK6, LEO1, GNB5, ENSG00000259577, MYO5A, AC018926.2, ZNF280D, TCF12, ENSG00000285253, TCF12-DT, LINC00926, POLR2M, AC012653.2, ENSG00000289948, ENSG00000282100, MINDY2, MINDY2-DT, SLTM, RNU6-212P, BNIP2,
ENSG00000259238, ANXA2, VPS13C, ENSG00000259251, ENSG00000259466, AC103740.2, AC079328.2, APH1B, USP3, AC007950.2, HERC1, MIR422A, SNX22, CSNK1G1, SLC51B, PDCD7, CLPX, PARP16, RNU5B-1, AC011939.2, DENND4A, RPL9P25, MAP2K1, ZWILCH, RPL4,
AAGAB, IQCH, C15orf61, IQCH-AS1, RNU6-1, GLCE, KIF23, KIF23-AS1, MYO9A, SENP8, CELF6, ENSG00000273025, HEXA, HEXA-AS1, ENSG00000260729, BBS4, HIGD2B, ADPGK, ENSG00000277718, ENSG00000286696, SEMA7A, UBL7, UBL7-DT, ARID3B, EDC3,
CSK, ULK3, COX5A, SCAMP5, PPCDC, COMMD4, AC105137.2, SIN3A, SNUPN, ENSG00000260235, SNX33, LOC101929408, ENSG00000187812, ENSG00000291009, FBXO22, TMEM266-AS1, AC090181.2, HMG20A, PEAK1, ENSG00000290664, SNORA63, MORF4L1, MTHFS, AC015871.7, ENSG00000288592,
ST20-MTHFS, ENSG00000288604, BCL2A1, LOC100420205, MESD, TLNRD1, ENSG00000277782, SAXO2, SNHG21, AC105339.6, FSD2, UBE2Q2P1, LINC00933, ENSG00000291028, ZSCAN2, SEC11A, PDE8A, ENSG00000291212, AKAP13, MIR7706, ISG20, POLG, POLG-DT, LOC105371031, PLIN1,
AP3S2, SEMA4B, NGRN, ENSG00000275674, IQGAP1, CRTC3, AC103739.1, AC021422.1, RN7SL363P, MAN2A2, UNC45A, HDDC3, ENSG00000258741, ENSG00000289200, ENSG00000272888, ENSG00000288872, MIR3175, ENSG00000258754, ENSG00000280304, LETR1, ENSG00000285700, NR2F2, SCDAL, ENSG00000259275, MEF2A,
AC015712.7, SNRPA1, SNRPA1-DT, LINC02348, TM2D3, ENSG00000289028, TARS3, UBE2Q2P13, NPRL3, LUC7L, FAM234A, CIAO3, UBE2I, AC120498.9, TELO2, CRAMP1, IFT140, MAPK8IP3, MAPK8IP3-AS1, NUBP2, SPSB3, RPS2, ENSG00000255198, ENSG00000255513, SNORA78,
TBL3, ENSG00000277602, NOXO1, ECI1, TEDC2-AS1, KCTD5, ENSG00000279901, PRSS27, SRRM2, SRRM2-AS1, LOC101929566, FLYWCH1, AC004233.1, AC004233.2, RNU1-125P, LINC00921, ENSG00000290183, ZNF263, ENSG00000279031, LOC105371062, LINC01569, ENSG00000288935, PAM16, DNAJA3, HMOX2,
NMRAL1, MGRN1, DNAAF8, ANKS3, ZNF500, EEF2KMT, AC026458.2, LOC124903639, RPS3AP48, AC007218.3, GRIN2A, LINC01290, RMI2, TXNDC11, ZC3H7A, AC010654.1, UBL5P4, AC010333.3, LOC105371090, AC109597.2, ERCC4, MIR193B, PDXDC1, RRN3, ENSG00000260735,
BMERB1, CEP20, ABCC1, ENSG00000261448, ENSG00000279620, SYT17, TMC5, CCP110, THUMPD1, LYRM1, DCUN1D3, ERI2, SMG1P3, ENSG00000291073, OTOA, RRN3P1, UQCRC2, AC092119.2, VWA3A, LOC105371129, LINC02194, TNRC6A, ARHGAP17, ENSG00000260714, ZKSCAN2
